# Heart-L2-Macrophage

Organism: Homo sapiens
Source: Enrichr library Azimuth 2023
Set type: marker genes of a cell type
Resource: https://azimuth.hubmapconsortium.org/

Genes (9):
- STAB1 (stabilin 1)
- MS4A6A (membrane spanning 4-domains A6A)
- FMN1 (formin 1)
- FRMD4B (FERM domain containing 4B)
- MRC1 (mannose receptor C-type 1)
- RBM47 (RNA binding motif protein 47)
- RBPJ (recombination signal binding protein for immunoglobulin kappa J region)
- COLEC12 (collectin subfamily member 12)
- CD163 (CD163 molecule)
